PMC9637194-41467 2022 34514 MOESM9 ESM.xlsx-Sheet1-Supplementary Data 6 Candidate Driver Genes Associated With DMRs In RELA Tumors RELA
Homo sapiens, Enrichr library Rummagene transcription factors

Study: PMC9637194
Set type: gene sets mined from supplementary tables of open-access papers
Resource: https://rummagene.com/

Genes (45):
KCNJ9, SPTBN2, SYN2, CACNA1H, PDE4DIP, DLGAP1, SLC12A7, PHACTR3, ATOH8, KIAA0513, PRKCZ, ZNF423, HIPK2, RIMS4, GFOD1, GNG7, SHANK1, DHX58, CAMKK2, IL17D, TNR, SNAP25, RASGRF1, FBXO41, EIF4E3,
THRA, MGLL, STX1B, EVI5L, COX7A1, GRIN2C, ADAMTS2, MDM2, SPTB, DEAF1, RARA, DIRAS2, DMRT3, KIF5C, NEBL, CSPG4, TMCC2, SHANK3, COBL, TLE5
